Organism: Rattus norvegicus
Source: UniBind robust binding sites (part 1 of 3)
Method: ChIP-seq peaks with a well-placed motif match, within 1000 bases of a transcription start site

Genes with a site, most supported first (8026):
Rab32, Bclaf1, ENSRNOG00000048265, Tert, Snora24, ENSRNOG00000051377, Syne1, Zdhhc14, Serac1, Gtf2h5, Sod2, ENSRNOG00000055141, ENSRNOG00000060438, Dact2, ENSRNOG00000015597, LOC134482874, Ube2m, Slc27a5, Zfp865, Ube2s, Ppp1r12c, Leng8, Napa, Tmem160, Ercc2,
Apoe, Cyp2b3, Cyp2a1, Snrpa, Actmap, Plekhg2, Nfkbib, Sirt2, Fxyd1, Scn1b, Aspdh, Emc10, Garin5a, Pold1, Ptov1, Irf3, Kdelr1, ENSRNOG00000052766, ENSRNOG00000056203, Tubgcp5, ENSRNOG00000056932, Pcsk6, Chd2, ENSRNOG00000054325, Vps33b,
Pde8a, Hikeshi, Rab30, Slco2b1, Rab6a, Cavin3, Hpx, Parva, Cyp2r1, Pdilt, Rexo5, Eri2, Usp31, Cog7, Kdm8, Gtf3c1, Katnip, Zfp771, Zfp629, Mcmbp, Htra1, Bub3, Fam53b, Cyp2e1, Sirt3,
Psmd13, Lmntd2, Rassf7, Taldo1, Ppfia1, Tpcn2, Lrp5, Ndufs8, Unc93b1, Gstp3, Pc, ENSRNOG00000046320, Sdhaf2, Cpsf7, Patl1, Osbp, Abhd17b, C1h9orf85, Smc5, Dock8, ENSRNOG00000050289, Hectd2, Marchf5, Exoc6, Hoga1,
Got1, Cpn1, Erlin1, As3mt, Sfr1, ENSRNOG00000012801, Gsto1, Pdcd4, LOC120100434, ENSRNOG00000048681, Rab11fip2, Eif3a, ENSRNOG00000003151, ENSRNOG00000045696, ENSRNOG00000042344, Mgrn1, Glis2, Trap1, Abca3, Pgp, Mlst8, Nubp2, Mrps34, Nme3, Uqcc4,
ENSRNOG00000045537, ENSRNOG00000050424, AC111369.1, Tbc1d9b, Maml1, ENSRNOG00000046457, ENSRNOG00000057687, Jade2, ENSRNOG00000054779, Rad50, Slc22a5, P4ha2, Anxa6, Gm2a, Cnot8, C10h1orf35, Pemt, Atpaf2, Gid4, ENSRNOG00000050584, Mief2, Dhrs7b, Usp22, Dnah2, Kctd11,
Acadvl, Asgr2, Slc16a13, ENSRNOG00000059956, Mink1, Ube2g1, Cluh, Pafah1b1, Rtn4rl1, Mir6326, Hic1, Abhd15, Slc43a2, Rflnb, Pipox, ENSRNOG00000012579, Rab34, ENSRNOG00000055755, Lig3, ENSRNOG00000051364, Rffl, ENSRNOG00000041437, Ccl9, Aatf, ENSRNOG00000054653,
Ankrd40, Phospho1, Scrn2, ENSRNOG00000050635, Cisd3, Jup, Naglu, Psmc3ip, Vat1, Brca1, Dhx8, Dusp3, Itga2b, Smarcd2, ENSRNOG00000057482, Mrpl58, ENSRNOG00000003837, Cyth1, Engase, Baiap2, Slc25a10, Gcgr, Arhgdia, Pcyt2, ENSRNOG00000047041,
Notum, Fasn, Usp16, Paxbp1, Atp5po, Morc3, Mx2, Usf3, Naa50, Timmdc1, Ildr1, Pcyt1a, Cpn2, Masp1, Kng1, Tra2b, Map3k13, Sdf2l1, Cebpd, Xab2, Pet100, Ubl3, Cyp3a18, Bri3, Rac1,
Pdgfa, Zkscan1, Irs3, Fis1, Cux1, Polr2j, Tmem120a, Por, Chchd2l2, Ubc, Mtrfr, Ccdc62, Vps33a, Diablo, Hpd, P2rx4, Acad10, Brap, Erp29, Oas1a, Oas1b, Prkab1, Pxn, Hnf1a, Mmab,
Ung, Iscu, Srrd, Ep400, Noc4l, Ddx51, Phlpp1, LOC120096397, Slc35f5, Acmsd, Ubxn4, Pfkfb2, Yod1, Elk4, Golt1a, C13h1orf53, Cfhr2l1, Cfh, Colgalt2, Kiaa0040, Serpinc1, ENSRNOG00000002896, Kifap3, Atp1b1, Nr1i3,
Tagln2, Fh, Ephx1, Eif3e, Rab3gap2, Eprs1, Rps6kc1, Dtl, Ints7, Nek2, ENSRNOG00000058314, G0s2, Csf2ra, Hsd17b11, Mapk10, ENSRNOG00000059915, Hnrnpd, ENSRNOG00000053840, Mob1b, Ugt2b37, Ugt2b1, Chic2, Scfd2, Slain2, Tec,
Shisa3, ENSRNOG00000002553, Lias, Rpl9, Dhx15, Adgra3, Grpel1, Hgfac, Letm1, Maea, Ctbp1, Mtfp1, Rnf215, Ewsr1, Rhbdd3, Ccdc117, Gck, H2az2, Tbrg4, Rab1a, ENSRNOG00000061602, Peli1, Xpo1, Pus10, Adk,
Chchd1, Top2b, Slc4a7, ENSRNOG00000053511, Gnpnat1, Samd4a, Naa30, Parp2, Rpph1, Rnase4, Ndrg2, Dad1, Zfhx2, Dcaf11, Rnf31, Dhrs1, Nop9, Nup58, ENSRNOG00000054194, Kpna3, Gulo, C15h8orf58, Dnajc15, Dock9, Pcca,
Il17rb, Tkt, Sfmbt1, Itih3, Capn7, Hacl1, Btd, Timm23, Parg, Mapk8, Ccser2, ENSRNOG00000060910, Calr3, C16h19orf44, Zfp709, Myo9b, Haus8, Babam1, Ushbp1, Mrpl34, Colgalt1, Mast3, Pgpep1, Comp, Ints10,
Msmo1, Nek1, Clcn3, Aadat, Wwc2, Cenpu, Cyp4v3, Klkb1, Dctn6, Slc20a2, Smim19, Cul4a, Pcid2, F10, Naxd, Fbp1, Prxl2c, Ctsl, Isca1, ENSRNOG00000055805, Prelid1, Rab24, Rnf44, ENSRNOG00000014130, Tmem14c,
Gcnt2, ENSRNOG00000057157, Eci3, ENSRNOG00000061171, Tubb2a, Agtr1a, Mrs2, Gpld1, Gmnn, ENSRNOG00000059570, Zscan26, Zfp438, ENSRNOG00000061309, AABR07072562.1, Akr1c12, Dhtkd1, ENSRNOG00000062048, Optn, Mcm10, ENSRNOG00000059717, Slc35d4, Riok3, Npc1, Dsc2, Dsg2,
Lims2, Bin1, Fam53c, ENSRNOG00000019062, Lars1, Rbm27, ENSRNOG00000061132, ENSRNOG00000035474, Il17b, St8sia3, Fech, Impa2, Psmg2, Cep76, ENSRNOG00000053866, Acaa2, C18h18orf32, Smad7, Atp5f1a, Timm21, Pdp2, Amfr, Ndufb7, Rad23a, Gab1,
Otud4, Nutf2, Lcat, Bcar1, Mon1b, Sdr42e1, Osgin1, Usp10, Ca5a, Zfpm1, Cdh15, Spg7, Chmp1a, Spata33, Afg3l1, Map10, Pard3, Nrp1, Cast, Ell2, Acot12, RNaseP_nuc, Serinc5, Bhmt, Hmgcr,
ENSRNOG00000051888, Trappc13, Trim23, ENSRNOG00000053649, Plk2, Mocs2, Pelo, Mrps30, Ghr, Fbxo4, Nup155, Nadk2, Rai14, Amacr, ENSRNOG00000061783, Golph3, Ankrd33b, Marchf6, Pex2, Slc2a2, Mrpl47, Ndufb5, ENSRNOG00000038552, Foxo1, Wwtr1,
Tsc22d2, Lekr1, Tmem131l, Lrba, Lmna, ENSRNOG00000054024, Dcst1, Snapin, Pi4kb, Prune1, Adamtsl4, Otud7b, ENSRNOG00000047898, ENSRNOG00000060619, Hjv, Sec22b, Hsd3b5, Wars2, Rbm15, Sars1, Dph5, Sec24b, Pla2g12a, Hadh, Lamtor3,
Pdlim5, Kyat3, Pkn2, Ptgfr, Snord45c, Acadm, Ppp1r11, Vars2, Rxrb, Agpat1, ENSRNOG00000051158, ENSRNOG00000000419, ENSRNOG00000031090, ENSRNOG00000000723, ENSRNOG00000039744, RT1-O1l1, RT1-A1, RT1-CE1, Cdkn1a, C20h6orf89, Ilrun, Snrpc, Ppard, Cmtr1, ENSRNOG00000000531,
ENSRNOG00000054555, ENSRNOG00000049970, Pdxk, Agpat3, Gstt3, Cabin1, Upb1, ENSRNOG00000000639, Reep3, Man1a1, Tbc1d32, Amd1, Cdk19, Afg1l, ENSRNOG00000053209, Nsmf, Traf2, Qsox2, ENSRNOG00000054612, LOC134478804, Rexo4, Sardh, Vav2, Crat, Ptpa,
Ass1, Rpl12, C5, Cntrl, Kynu, Acvr2a, Ccdc148, Wdsub1, Dpp4, Abcb11, Nfe2l2, ENSRNOG00000035570, Timm10, ENSRNOG00000053165, Nat10, Caprin1, Fbxo3, Depdc7, Bbox1, Rmdn3, Snrnp200, Zc3h6, Cenpb, Ap5s1, Mavs,
Gpcpd1, Rplp1, Naa20, Nanp, Srxn1, ENSRNOG00000007514, Hm13, Mapre1, Chmp4b, Ahcy, Map1lc3a, Pigu, Tp53inp2, ENSRNOG00000049688, Ergic3, Rprd1b, Lbp, Sys1, ENSRNOG00000053247, Neurl2, Ctsa, Tp53rka, Adnp, Zfp217, Pck1,
ENSRNOG00000058726, Psma7, Ss18l1, Cables2, Stmn3, Zbtb46, Tmub1, Fastk, Abcb8, Fam185a, Abcb1a, Pdk4, Mios, Tmem106b, Fezf1, Calu, Dennd2a, Agk, Epha1, Rarres2, Repin1, Plekha8, Gadd45a, Rnf103, C4h2orf68,
Tmem150a, Suclg1, Ctnna2, Bola3, ENSRNOG00000014092, Tgfa, Pcbp1, ENSRNOG00000059100, Gkn3, Uroc1, Tmem43, Chchd4, LOC120102630, Thumpd3, Setd5, Cxcl12, Bcl2l13, AC115420.4, Scarna10, Ntf3, Fkbp4, Etv6, ENSRNOG00000007115, Cdkn1b, Mgst1,
Slco1a4, Gys2, Rdh10, ENSRNOG00000006992, Lactb2, Mybl1, ENSRNOG00000057656, Cibar1, Tmem64, Ndufaf4, Zfp292, Nfx1, Melk, Trim14, ENSRNOG00000054880, Hsdl2, Alad, Ambp, ENSRNOG00000008163, Slc35d1, Scp2, Eps15, Rnf11, Trabd2b, ENSRNOG00000009741,
Mob3c, LOC120103378, NEWGENE_1311937, ENSRNOG00000045872, Zmpste24, Yrdc, C5h1orf122, Thrap3, Map7d1, Psmb2, Zscan20, Rnf19b, Stx12, Fgr, Nr0b2, Gpatch3, Pigv, Crybg2, Extl1, Pafah2, Pithd1, Eloa, Pink1, ENSRNOG00000049609, Slc25a34,
Agmat, Mad2l2, Ubiad1, ENSRNOG00000045061, Kif1b, Errfi1, Park7, Vamp3, Acot7, Faap20, Ssu72, Mrpl20, Galm, ENSRNOG00000030319, Map4k3, Msh2, Gckr, Zfp513, Eif2b4, Snx17, Khk, Ntsr2, Rock2, Odc1, Snora80b,
Hbp1, Atxn7l1, Zfp277, Dnajb9, Stxbp6, Mia2, Klhl28, Togaram1, Map4k5, Atl1, ENSRNOG00000051449, Mthfd1, Zfp36l1, Acot5, Fos, Sptlc2, Alkbh1, Slirp, Zc3h14, ENSRNOG00000060126, LOC120093307, Hhipl1, Slc25a47, Ppp2r5c, Cinp,
Ankrd9, Traf3, Cdc42bpb, AABR07065589.1, ENSRNOG00000035489, ENSRNOG00000005153, Atp5f1b, Apon, ENSRNOG00000033619, ENSRNOG00000061821, Pa2g4, Suox, Pym1, Nfic, Cactin, Apba3, Dapk3, Klf16, Uqcr11, ENSRNOG00000016399, Gamt, Ndufs7, Stk11, Sbno2, Polr2e,
Plpp2, Hacl2, Cyp4f4, Angptl4, Ndufa7, Cry1, Washc4, Uqcc6, Scyl2, Nr2c1, ENSRNOG00000055691, Ccdc59, Mettl25, LOC120094046, Rab21, ENSRNOG00000057380, ENSRNOG00000003993, Zfc3h1, Tsfm, Agap2, Rps26l1, Rdh7, Zfp706, Dscc1, Rnf139,
ENSRNOG00000062170, Dennd3, Top1mt, Rhpn1, Plec, Oplah, Exosc4, Cyc1, Lrrc14, Recql4, ENSRNOG00000045765, Myh9, Tmprss6, ENSRNOG00000055973, Card10, Sun2, Rpl3, Snord83b, Mief1, Rpl26-ps1, Rangap1, ENSRNOG00000024177, Tob2, Aco2, Phf5a,
Cyp2d3, Pacsin2, Parvb, ENSRNOG00000021671, Kiaa0930, Ppara, Ttc38, Trabd, Plxnb2, Lima1, Dazap2, Slc4a8, AC119007.5, Krt18, Aaas, Pcbp2, Atp5mc2, Itga5, ENSRNOG00000020368, Rdh8, Mrpl4, Icam1, Atg4d, Rgl3, Matcap2,
Zbtb44, Nfrkb, ENSRNOG00000034226, Tmem218, Esam, Oaf, ENSRNOG00000060536, Usp2, Rnf26, Hmbs, Slc37a4, ENSRNOG00000014700, Apoa1, Fdx1, Npat, Atm, LOC148004154, Ulk3, Edc3, Parp16, Lactb, Anxa2, Sltm, Lipc, Cgnl1,
Atosa, Fbxo9, Cilk1, Irak1bp1, Cyb5r4, Nt5e, Mthfs, Trpc1, Mrps22, Nck1, Cep63, Anapc13, Topbp1, Acad11, Uba5, Amt, C8h3orf62, Ndufaf3, ENSRNOG00000035456, Mir425, Lrrfip2, ENSRNOG00000055201, Snrpel1, ENSRNOG00000060074, C3,
Clpp, Safb2, Safb, Plin5, Mocs1, Trem3, Frs3, Usp49, Med20, Bysl, Ubr2, Ttbk1, Slc22a7, ENSRNOG00000052724, Mrpl14, Aars2, Cdc5l, Lmbrd1, Vma22, Imp4, Txndc9, Pdcl3, Ercc5, Mfsd6, Myo1b,
Coq10b, ENSRNOG00000057866, Tyw5, Maip1, Trak2, Cyp20a1, Acadl, ENSRNOG00000058100, Aamp, Pnkd, Ctdsp1, Nhej1, Abcb6, Pid1, Hes6, ENSRNOG00000057389, Ndufv2, Lrrc30, Wdr45, Pdha1, Sts, Zfx, Ogt, Apool, Rtl9,
Aifm1, Rap2c, Gpc4, Pnck, Pcmt1, Fbxo30, Aig1, Stx7, Sgk1, ENSRNOG00000012775, Sdha, Clptm1l, Cfap90, Dcph1, Qki, Rnaset2, Dll1, Zfp677, Tfpt, Prpf31, Epn1, Sult2a6, Tomm40, Nectin2, ENSRNOG00000056832,
ENSRNOG00000046500, Hnrnpul1, Sptbn4, Lin37, Ap2a1, Flt3lg, ENSRNOG00000056212, Mtmr10, Tars3, ENSRNOG00000056324, Unc45a, Tlnrd1, Cyp2c6v1l1, ENSRNOG00000053971, ENSRNOG00000058465, Tmem135, Prcp, Ddias, Ndufc2, Clns1a, Capn5, Emsy, Dgat2, Lipt2, Stim1,
Rrp8, Ilk, Syt17, Coq7, Vps35l, Acsm3, Dcun1d3, Lyrm1, Eif3c, LOC120100182, Tbx6, Znf768, Orai3, Nsmce4a, Lhpp, Mki67, Rnh1, Phrf1, Ctsd, Chka, Cdk2ap2, Tmem134, Aip, Mrpl11, Banf1,
Eif1ad, Map3k11, Syvn1, Prdx5, ENSRNOG00000021132, Esrra, Stip1, ENSRNOG00000021177, Gda, Tjp2, Cdc37l1, Uhrf2, ENSRNOG00000056566, A1cf, Rnls, ENSRNOG00000014105, Kif11, Loxl4, Slc25a28, Abcc2, Dnmbp, Slf2, Mrpl43, Twnk, Pprc1,
Slc68a1, Mxi1, Dusp5, Grk5, Carhsp1, Anks3, Dnaaf8, Dnaja3, Vasn, Naa60, Elob, Tedc2, LOC120099421, Fahd1, Hagh, Igfals, Tsr3, Gnptg, Snrnp25, Pank3, Rars1, Canx, Zfp354a, ENSRNOG00000048174, ENSRNOG00000052501,
Slc22a4, Top3a, Smcr8, Aldh3a2, Stx8, Cfap52, Myh10, Ndel1, Slc16a11, ENSRNOG00000026488, Slc25a11, Rnf167, Pfn1, C1qbp, Slc13a5, Emc6, Tax1bp3, Rpa1, Serpinf1, Rilp, Lrrc59, Pnpo, Grb7, Psmd3, Nr1d1,
Coa3, ENSRNOG00000051150, Slc25a39, Hexim2, Ern1, ENSRNOG00000036745, Slc16a6, Nat9, Slc38a12, Fads6, Otop2, Ush1g, Llgl2, Hgs, Arl16, ENSRNOG00000050315, Slc16a3, Foxk2, Fn3k, Tmem50b, Gart, Vps26c, Dcbld2, Nit2, Impg2,
Cd47, Ccdc191, Qtrt2, Ndufb4, Mylk, Umps, Rfc4, Hrg, Lztr1, Map2k7, Evi5l, Slc7a1, Cdk8, Eif2ak1, Wipi2, Dhrsx, Lrch4, Serpine1, Col26a1, Mdh2, Styxl1, Tbl2, Rcc1l, ENSRNOG00000053790, Ran,
ENSRNOG00000052704, Vps37b, Spring1, Rnft2, Vsig10, Hspb8, Unc119b, C12h12orf43, Rnf152, Zcchc2, Tfcp2l1, ENSRNOG00000047257, C13h2orf76, Dbi, Gpr39, C4bpb, Pigr, Nucks1, Sox13, Btg2, Tmem183a, Ipo9, Tpr, Tor1aip1, Fmo3,
Sft2d2, Adcy10, Uap1, Sdhc, Usf1, Dcaf8, Dusp23, Desi2, ENSRNOG00000004553, Sde2, C13h1orf115, Lpgat1, Slc30a1, Crlf2, Tmed5, Antxr2, Cxcl11, Paics, Ppat, ENSRNOG00000054395, Ociad1, Atp10d, ENSRNOG00000056503, Slc2a9, Tbc1d14,
Acox3, Fam53a, Nf2, Ap1b1, Dbnl, Ogdh, Sun3, Fignl1, Egfr, Vps54, Zfp503, Ap3m1, Nudt13, Nr1d2, ENSRNOG00000057894, Thoc7, Pdhb, Rnase1l1, Cdh24, Dhrs4, Psme2, Irf9, Tm9sf1, Cbln3, Khnyn,
Micu2, Rcbtb1, Mtmr9, Sox7, Polr3d, Mir320a, Xpo7, Cpb2, Wbp4, Tbc1d4, Cln5, Fbxl3, Gpr180, Dnajc3, Rps24, Nisch, Dph3, Oxnad1, Ncoa4, Ercc6, Tpm4, Ankle1, Slc27a1, Slc5a5, Ccdc124,
Gatad2a, Sh2d4a, Hmgb2, Snx25, Ppp1r3b, ENSRNOG00000015568, Atp7b, Tubgcp3, ENSRNOG00000051474, Abhd13, Aopep, Ubqln1, Tgfbi, Ddx46, F12, Fgfr4, Sptlc1, Nfil3, Ippk, Fam120a, ENSRNOG00000026564, Nhlrc1, Jarid2, ENSRNOG00000043288, Mir3566,
Tmem170b, Uqcrfs1, Arhgap12, Mtpap, Crem, Ccny, Gdi2, Fam107b, ENSRNOG00000018714, Commd3, Gpr137b, Fundc2, Osbpl1a, Rnf125, Hbegf, Eif4ebp3, Fem1c, Tmed7, Eif1a, Hsd17b4, Ndst1, ENSRNOG00000051724, Mppe1, ENSRNOG00000016740, Rpl17,
Snord58b, Ptgr3, Rttn, Large1, Ces1d, Il15, Calr, Gcdh, Slc10a7, Pard6a, Acd, Pskh1, Ddx28, Dus2, Nob1, LOC120098629, Fcsk, Hsd17b2, Necab2, Gins2, Zc3h18, Aprt, Galns, LOC100909916, Spata2L,
Zfp276, Vps9d1, Map3k21, Ccnh, Tent2, AABR07007675.2, Cdk7, Kgd4, Slc30a5, Snx18, Itga1, Nnt, Tars1, Ca2, Zbtb10, Zc2hc1a, ENSRNOG00000013269, Rnf13, Serp1, Eif2a, AABR07010787.1, Mfsd1, Fgg, Arfip1, ENSRNOG00000062224,
Gatb, Dclk2, Sema4a, Lamtor2, Ubqln4, ENSRNOG00000062128, Hcn3, Tnfaip8l2, Mrps21, Ca14, Hist1h4m, Ptgfrn, Psma5, Stxbp3, Prpf38b, Cnn3, Gclm, Bcar3, Cyp2u1, Ppa2, Trmt10a, Mir1956, Eif4e, Ctbs, Dnase2b,
Uox, Ptger3, ENSRNOG00000056241, RT1-S3, Flot1, Ring1, Mir219a1, Hsd17b8, Tap1, Nfkbil1, Hspa1l, ENSRNOG00000061483, Csnk2b, Vps52, ENSRNOG00000028505, Tapbp, Cuta, Rps10, Bltp3a, Sik1, Trappc10, Slc19a1, ENSRNOG00000001239, Snrpd3, Bcr,
Lims1, Ddit4, Lrrc20, Ehmt1, Tmem141, Rxra, Mrps2, Ttf1, Urm1, Odf2, Sptan1, Spout1, Lrrc8a, Ntmt1, Gpr107, Slc25a25, St6galnac4, Zbtb43, Hspa5, ENSRNOG00000059802, Rif1, Prpf40a, Arl6ip6, Ifih1, Nostrin,
Phospho2, Cfap210, Atp5mc3, Ccdc141, Itprid2, Ndufs3, Kbtbd4, Psmc3, Ambra1, Pex16, Cd82, Rag2, Pdhx, Apip, Them7, Chp1, Exd1, Tmem87a, Ganc, ENSRNOG00000061523, Frmd5, Sema6d, Mal, Macrod2, Kif16b,
Dtd1, Tbc1d20, Cbfa2t2, Rab5if, Mroh8, Rpn2, Pkig, ENSRNOG00000059169, Acot8, Zswim3, Zfp335, Arfgef2, Rnf114, Bmp7, Nelfcd, Atp5f1e, Gmeb2, Ube3c, Rint1, Gsap, Tmem60, Phtf2, ENSRNOG00000040108, Steap4, Vps50,
Cpa2, Chchd3, Akr1d1, Slc37a3, Zyx, Zfp467, Zfp775, Malsu1, Tra2a, Hibadh, Mturn, Fabp1, Mob1a, Nagk, Timcc, H1f10, Klf15, Slc25a26, Pdzrn3, Tada3, Arpc4, Irak2, Pparg, AABR07061825.2, Zfand4,
Erc1, Ing4, Nop2, Tigar, Gabarapl1, Smim10l1, Gucy2c, Slco1b2, Vcpip1, Rb1cc1, Gem, Galt, Tesk1, Ccdc107, LOC148005763, Hint2, Fam221b, Shb, Trmo, Tbc1d2, Orm1, Pde4b, Ndc1, Eri3, Atp6v0b,
Elovl1, Zfp69, Rragc, ENSRNOG00000025716, Nhsl3, LOC120103233, LOC120103261, ENSRNOG00000056898, Mtfr1l, Lypla2, Id3, LOC120103324, Tas1r2, Vps13d, Srm, Masp2, Casz1, Tmem201, Slc25a33, Spsb1, Gpr157, Klhl21, Plekhg5, Cep104, Dffb,
Nadk, Cdk11b, Acap3, Pusl1, Sdf4, Cdc42ep3, Atl2, Haao, Epas1, ENSRNOG00000053723, Mtm1, Babam2, Rbks, Slc4a1ap, Supt7l, Tmem214, Gen1, Smc6, Pdia6, Ywhaq, Taf1b, Id2, Rnf144a, Dld, Nampt,
Snx13, Ap4s1, Strn3, Eapp, ENSRNOG00000008225, ENSRNOG00000048292, Foxa1, Pnn, Prpf39, Rps29, ENSRNOG00000050540, ENSRNOG00000050963, ENSRNOG00000061096, Nemf, Daam1, Dhrs7, Syne2, Rdh11, Susd6, Dpf3, Npc2, Isca2, Eif2b2, Ahsa1, Vipas39,
ENSRNOG00000057319, Gtf2a1, Sel1l, Galc, Ifi27l2a, Glrx5, Slc25a29, ENSRNOG00000048809, Zfyve21, Siva1, Zfp386, Hsd17b6, Snord59a, Ikzf4, Sirt6, ENSRNOG00000048878, Zbtb7a, Timm13, Atp5f1d, Gpx4, Pglyrp2, Cyp4f17, Cyp4f1, Fbxo7, Ric8b,
Txnrd1, Pah, Chpt1, ENSRNOG00000008289, Ppp1r12a, Phlda1, Ppm1h, AABR07057353.2, Nab2, Uqcrb, Cpq, Fbxo43, Azin1, Atp6v1c1, Trib1, Myc, Efr3a, Jrk, ENSRNOG00000058042, Zfp41, Slc39a4, Tmem276, Kifc2, Sh3bp1, Pla2g6,
Maff, ENSRNOG00000019070, Xpnpep3, Rbx1, Samm50, Tubgcp6, Sco2, Cpne8, Ano6, Scaf11, ENSRNOG00000058147, Slc48a1, Ccnt1, Tmprss12, Tmt1a, Slc11a2, AABR07058899.1, Csad, Mir148b, S1pr2, Fdx2, Cdc37, Ilf3, Carm1, Kank2,
Angptl8, Snx19, Cdon, Ccdc15, Nectin1, Bcl9l, Sik3, Apoc3, Usp28, Idh3a, Snx33, ENSRNOG00000017460, Csk, Cyp1a1, Fem1b, Map2k5, Rab11a, Tpm1, AABR07070609.1, Mindy2, Aldh1a2, Gnb5, Eef1a1, Plscr1, Dipk2a,
ENSRNOG00000032374, Pls1, Spsb4, ENSRNOG00000054553, Nmnat3, Armc8, Pccb, Tf, Wdr82, Abhd14b, Rassf1, Mst1, Ccdc71, Arih2, Cdc25a, Setd2, Slc25a38, Higd1a, Brcc3, Alkbh7, Mllt1, ENSRNOG00000050646, Dpp9, Mrps10, Vegfa,
Rcan2, Fam168b, Cnnm3, Sema4c, ENSRNOG00000051277, Vwa3b, Rnf149, Hspd1, Orc2, Mettl21a, Bard1, Atic, Cnppd1, Dnpep, Chpf, Tmem198, ENSRNOG00000056997, ENSRNOG00000060101, Ugt1a1, Scly, Ilkap, Hdac4, ENSRNOG00000059110, Ndufa10, Agxt,
Hdlbp, Ppip5k2, Gin1, Man2a1, ENSRNOG00000030371, AY172581.12, AY172581.19, AY172581.1, ENSRNOG00000031979, ENSRNOG00000033299, Wdr13, Hccs, Rab9a, Tbl1x, Apoo, Cxhxorf58, Efnb1, Dlg3, Xpnpep2, Fmr1, Dkc1, Ginm1, ENSRNOG00000055508, LOC120100161, Perp,
ENSRNOG00000047821, Slc2a12, Hint3, Echdc1, Ice1, Nsun2, Srd5a1, Tent4a, Arid1b, Wtap, Cep43, Znf8, Zfp787, Ppp6r1, Lig1, Dhx34, ENSRNOG00000060587, Strn4, Ccdc61, Apoc2, Apoc4, Bcl3, Gsk3a, Egln2, Map3k10,
Med29, ENSRNOG00000060188, Tmem147, Usf2, Gpi, Cebpg, Cebpa, Syt3, Akt1s1, Snrnp70, Ruvbl2, Gys1, Sphk2, Odad1, Tph1, Hps5, Prmt3, ENSRNOG00000061645, Asb7, Crtc3, ENSRNOG00000061889, ENSRNOG00000056856, ENSRNOG00000053009, Aqp11, Spcs2,
Xrra1, Clpb, Lamtor1, Dchs1, Wee1, ENSRNOG00000017900, Tead1, ENSRNOG00000051825, Plekha7, Uqcrc2, Spns1, Sh2b1, Slx1b, Bola2, Mapk3, Aldoa, Ino80e, Hirip3, Qprt, Zfp764, Rnf40, Cfap119, Ctf1, Stx4, ENSRNOG00000019585,
Fgfr2, Abraxas2, Inpp5a, Urah, Ins2, Tssc4, Slc22a18, Nap1l4, Ighmbp2, Mrpl21, Cpt1a, Cfl1, Ap5b1, Pcnx3, Vps51, Ppp1r14b, Rtn3, Stx5, ENSRNOG00000048966, Bscl2, Fads2, Zfp91, Pcsk5, Plpp6, Rcl1,
Il33, Pcgf5, ENSRNOG00000059763, Rbp4, Hps1, Ndufb8, Armh3, Ldb1, Sh3pxd2a, ENSRNOG00000048641, Pdxdc1, Mpv17l, Pmm2, Tmem186, Pam16, Srl, Prss32, Pkd1, Zfp598, Rab40c, Bod1, Atp6v0e1, Mat2b, Rack1, LOC120095394,
Trim7, ENSRNOG00000059416, Sec24a, G3bp1, Mfap3, Larp1, Guk1, Wnt9a, Srebf1, LOC120095413, Adora2b, Zswim7, Ttc19, Ncor1, Pmp22, Usp43, Mpdu1, Senp3, Dhx33, ENSRNOG00000046405, Smyd4, Bltp2, Poldip2, Vma12, Ift20,
Tnfaip1, Adap2, Rhot1, Cct6b, Zfp830, Ggnbp2, Msi2, Tob1, Phb1, Ube2z, Socs7, Rpl23, LOC134478777, Cacnb1, Becn1, ENSRNOG00000051171, Arl4d, Tmub2, Gfap, Acbd4, Prkca, Cdc42ep4, H3f3b, Birc5, Sirt7,
ENSRNOG00000060669, Aspscr1, Narf, Usp25, Ltn1, Mrps6, Dop1b, Cldn14, Tmprss2, Zbtb21, Nfkbiz, Nectin3, Zdhhc23, Adprh, Hgd, Fam162a, Mix23, Itgb5, Snx4, Osbpl11, Lrch3, Xxylt1, Opa1, Ehhadh, Alg3,
Ranbp1, Trmt2a, Dgcr6, Snap29, Pi4ka, Fgd4, Pex11g, Mcoln1, ENSRNOG00000057965, ENSRNOG00000054511, Cyp3a2, ENSRNOG00000062029, Rnf216, Ttyh3, Asmtl, Akap17a, Il3ra, Ufsp1, Ap1s1, Plod3, Znhit1, Ywhag, ENSRNOG00000059259, Tyw1, Kctd7,
Tpst1, Cct6a, ENSRNOG00000060882, Psph, Glt1d1, Tmed2, Bcl7a, ENSRNOG00000001339, Orai1, Gpn3, Fam216a, Vps29, Rad9b, Suds3, Acacb, Coro1c, Pitpnb, Pxmp2, Pole, Serpinb8, R3hdm1, Zbed6, Nr5a2, Lamc1, Glul,
ENSRNOG00000054898, Stx6, Xpr1, Cop1, Dars2, Cenpl, Pigc, Vamp4, ENSRNOG00000052673, Pou2f1, Aldh9a1, Nuf2, Nos1ap, Ufc1, Sdccag8, Dusp10, LOC145788559, Spata17, Gpatch2, Rcor3, Slc26a1, Pcgf3, Zfp644, Gpat3, Hnrnpdl,
Vamp9, Cnot6l, Ccni, Sowahb, Scarb2, Slc4a4, Dck, Mgst3l1, Ugt2b34l1, Ythdc1, Tmprss11e, Slc30a9, Rell1, Smim20, Sepsecs, Guf1, Qdpr, Fbxl5, Lrpap1, ENSRNOG00000015255, Slbp, Limk2, Slc35e4, LOC120096858, Nipsnap1,
ENSRNOG00000056150, LOC134478783, Igfbp1, ENSRNOG00000054236, Lgalsl, Ugp2, Erlec1, ENSRNOG00000001531, Asb3, Rpl15, Atxn7, Ero1a, Cgrrf1, Gch1, Wdhd1, ENSRNOG00000011377, Fbxo34, Pip4p1, Mettl17, Chd8, Acin1, C15h14orf119, Sdr39u1, Xpo4, ENSRNOG00000053491,
Ptk2b, Ppp2r2a, Dock5, Slc25a37, Med4, Nudt15, Lrch1, Akap11, Bora, ENSRNOG00000024813, Mir3075, Spcs1, Glt8d1, Nt5dc2, Slc35e1, Rab8a, Ocel1, Nr2f6, Mvb12a, Mpv17l2, Tssk6, Ndufa13, Cbr4, Ankrd37, Sorbs2,
Asah1, Mtus1, Vps37a, Cnot7, Dlc1, Mak16, Lsm1, Bag4, Vdac3, LOC120097613, Kbtbd11, Rab20, Golm1, Gkap1, Fbxl21, LOC120098049, Nop16, Higd2a, Kiaa1191, Sfxn1, Ninj1, Tpmt, Kdm1b, Nol7, Mcur1,
Dsp, Ssr1, Pxdc1, E2f3, Slc17a3, Slc17a2, ENSRNOG00000050933, ENSRNOG00000058444, Cdk13, Tbce, Wac, Akr1c19, Net1, Atp5f1c, Kin, Echdc3, Phyh, Enkur, Thnsl1, Rock1, Ttc39c, ENSRNOG00000047261, Zfp24, Rprd1a, Mocos,
Fhod3, Polr2d, Stard4, Fam13b, Etf1, Slc23a1, Apbb3, Hars2, Hars1, Ndfip1, Arhgap26, ENSRNOG00000054049, Cep120, Slc26a2, ENSRNOG00000017106, ENSRNOG00000042682, ENSRNOG00000053900, ENSRNOG00000035602, ENSRNOG00000045162, Stard6, C18h18orf54, Myo5b, LOC120098366, Slc66a2, Zfp236,
Cndp2, Got2, Gins3, Csnk2a2, Lonp2, Dnajb1, Gipc1, Gadd45gip1, Smarca5, Kctd19, Lrrc36, C19h16orf86, Enkd1, Gfod2, Edc4, ENSRNOG00000019494, Nfatc3, ENSRNOG00000055745, Terf2, ENSRNOG00000060258, Marveld3, Cog4, Sf3b3, Nudt7, Zdhhc7,
Fbxo31, ENSRNOG00000056656, Tcf25, Abcb10, Fsaf1, Gnpat, Sipa1l2, Ntpcr, ENSRNOG00000049900, Itgb1, Glrx, Rhobtb3, ENSRNOG00000051037, Atg10, Scamp1, Hexb, Ppwd1, Cenpk, Ankrd55, Card6, Ttc33, C9, Otulin, Cmbl, Mrps28,
Gyg1, Nudt6, Afg2a, Hspa4l, Naa15, P2ry1, ENSRNOG00000052971, Miso1, Gfm1, Ift80, Smc4, Trim59, Golim4, Ppid, Etfdh, C2h4orf46, Hdgf, Mrpl24, Slc25a44, Rusc1, Pmvk, S100a16, C2cd4d, Sema6c, Mllt11,
Cdc42se1, Cers2, Arnt, Sf3b4, ENSRNOG00000051852, Rhoc, Ahcyl1, Csf1, Gstm4, Gpsm2, S1pr1, Alg14, ENSRNOG00000040385, Arln, Larp7, Alpk1, Manba, Adh1c, Adh4, Gbp5, Rnf39, Ier3, Neu1, Atp6v1g2, Vars1,
Stk38, ENSRNOG00000052608, Zfand3, Rrp1, Cfap410, Trpm2, ENSRNOG00000060674, Ftcd, Lrrc75b, Gucd1, Jmjd1c, Vps26a, Ddx21, Dcbld1, Gopc, ENSRNOG00000061091, Tspyl1, Sesn1, Cep57l1, Snx3, Cdc40, Wasf1, ENSRNOG00000050735, Ssna1, Anapc2,
Stkld1, Surf4, ENSRNOG00000057465, Phyhd1, C3h9orf78, Usp20, Uck1, ENSRNOG00000060208, Lcn2, St6galnac6, Cdk9, ENSRNOG00000047998, ENSRNOG00000049532, Gapvd1, Psmd5, Tank, Grb14, Cobll1, Ubr3, Hnrnpa3, ENSRNOG00000058977, Agps, Fkbp7, Plekha3, Itgav,
Mtch2, F2, Cry2, Hipk3, Fsip1, ENSRNOG00000060187, Tmem62, B2m, AC112350.1, Coxfa4l3, Stard7, Mertk, Ddrgk1, Crls1, Tmx4, Rrbp1, Kat14, Ralgapa2, Pxmp4, Dynlrb1, Dhx35, Serinc3, Dnttip1, Wfdc3, Znfx1,
Snord12c, B4galt5, Ube2v1, Zfp64, Cyp24a1, Mims2, Cstf1, Prelid3b, Osbpl2, Rbbp8nl, Slc17a9, Ppdpf, Arfrp1, Zgpat, Uckl1, Galnt11, AABR07059168.1, Nup42, Rbm48, Pex1, Cdk6, Casd1, Sdhaf3, Cped1, Zfp800,
Ube2h, Cep41, Copg2, Luc7l2, Parp12, ENSRNOG00000046475, Skap2, Pyurf, Ppm1k, Fam13a, Krcc1, ENSRNOG00000057074, Rmnd5a, Chmp3, Immt, Retsat, Elmod3, Spr, Cct7, Pradc1, C4h2orf42, Rab7a, Zxdc, Ccdc174, Mrps25,
AABR07061707.1, Ssuh2, Ogg1, Emc3, Raf1, Hnrnpf, Kdm5a, Pex26, Slc6a12, C1rl, Ptms, Mrpl51, Parp11, Itfg2, Lrp6, Plbd1, Plekha5, C2cd5, Ergic2, Lyn, Ttpa, Usp45, Coq3, Mms22l, ENSRNOG00000051383,
Ube2r2, Ubap2, Ccl27, Stoml2, Atosb, Gne, Zbtb5, Fbxo10, Tomm5, Tstd2, Ncbp1, Plppr1, Ptpn3, Snx30, Slc31a2, Tmem268, Cdk5rap2, Tle1, Lurap1l, ENSRNOG00000006335, ENSRNOG00000051484, Cyp2j10, Ak4, Dab1, Usp24,
Dhcr24, Btf3l4, Ipo13, Ptprf, ENSRNOG00000062258, C5h1orf210, Zfp691, Ybx1, Ago1, Zbtb8os, Rbbp4, Kpna6, Trnau1ap, Phactr4, Rsrp1, Clic4, Rcan3, Usp48, Ddost, ENSRNOG00000046923, Klhdc7a, ENSRNOG00000044599, Per3, Phf13, Tprg1l,
Pank4, Pex10, Mib2, Atad3a, Ankrd65, Dvl1, Hnrnpll, Tmem178a, Abcg5, Abcg8, Lrpprc, ENSRNOG00000045715, Mcfd2, Ttc7a, ENSRNOG00000053520, ENSRNOG00000057197, Spdya, Ppp1cb, Preb, Dpysl5, Cib4, Selenoi, Apob, Slc7a15, Acp1,
ENSRNOG00000004282, ENSRNOG00000047769, Ifrd1, Hectd1, ENSRNOG00000061201, Cfl2, Trappc6b, Klhdc2, Sos2, Pygl, Psma3, Ppp2r5e, Vti1b, Smoc1, Med6, ENSRNOG00000054814, Pcnx1, Mideas, Ptgr2, Bbof1, Dlst, Nek9, ENSRNOG00000057609, Flvcr2, Ift43,
Gpatch2l, Snw1, Otub2, ENSRNOG00000061032, Papola, ENSRNOG00000051719, Dio3, ENSRNOG00000008067, Adss1, Crip1, Naca, Gls2, Cnpy2, Dnajc14, Tjp3, Eef2, Creb3l3, ENSRNOG00000019247, Sf3a2, Csnk1g2, Adamtsl5, Med16, ENSRNOG00000052058, Tmem259, Rnf126,
Akap8l, Nopchap1, Nfyb, Tdg, Nt5dc3, LOC120093931, Slc35e3, Saxo6, Cand1, Lemd3, Rassf3, Lrig3, ENSRNOG00000047598, Pop1, Rida, Stk3, Pabpc1, Ncald, Klf10, Ebag9, Atad2, Fbxo32, Mtss1, ENSRNOG00000046527, Gpt,
Tst, Pdxp, Micall1, Josd1, Snord43, ENSRNOG00000059190, Syngr1, Tab1, Atf4, Adsl, ENSRNOG00000058619, Polr3h, Desi1, Xrcc6, Ndufa6, Nup50, Gramd4, Pim3, Sbf1, Chkb, ENSRNOG00000045580, Arsa, Abcd2, Yaf2, Asb8,
Tmbim6, Letmd1, ENSRNOG00000053143, Msantd4, Birc3, Arhgap42, Cep57, Fam76b, Ppan, Eepd1, Stt3a, ENSRNOG00000008305, LOC120094489, Atp5mg, Mpzl2, Sidt2, Zbtb16, Pts, Timm8b, Sdhd, Hspb2, Etfa, Rcn2, Man2c1, Scamp2,
Stoml1, Arih1, ENSRNOG00000057119, Zwilch, Rpl4, Clpx, Ppib, Rora, Tex9, Leo1, Cdc50a, Stag1, Msl2, Dnajc13, Mrpl3, ENSRNOG00000046630, Acy1, Parp3, Rrp9, Rbm6, Mon1a, Apeh, LOC120094456, Slc26a6, Pfkfb4,
Mlh1, Epm2aip1, Azi2, ENSRNOG00000029910, Gorasp1, Ttc21a, Ss18l2, Ano10, Tcaim, Slc25a23, ENSRNOG00000045999, Mea1, Klhdc3, Cul9, Spats1, Mmut, Phf3, Ptp4a1, Map4k4, Tgfbrap1, Tslig2, Nemp2, Clk1, Fam117b, Nrp2

Transcription factor: Nr1h4 (nuclear receptor subfamily 1, group H, member 4)
